# protein K69-linked ufmylation

Organism: Dictyostelium discoideum
Source: Gene Ontology annotations
Aspect: biological process
Evidence codes: ISS sequence or structural similarity

A protein ufmylation process in which a polymer of the ubiquitin-like protein UFM1 is formed by linkages between lysine residues at position 69 of the UFM1 monomers, is added to a protein.

Genes annotated directly (1):
- ufm1 (ubiquitin-like Ufm1 family protein): involved in, ISS

Identifier: GO:1990592
Parent terms: is a protein polyufmylation
